GO term: telomere maintenance via telomere lengthening
Species: Candida tropicalis MYA-3404
Database: Gene Ontology annotations
Description: Any process that contributes to the maintenance of proper telomeric length and structure by affecting and monitoring the activity of telomeric proteins and lengthening the telomeric DNA.
Identifier: GO:0010833
Parent terms: is a telomere maintenance
Child terms with annotated genes: telomere maintenance via telomerase (3)
Aspect: biological process
Evidence codes: IEA electronic annotation

Genes annotated directly (1):
- CDC13 (Cdc13p): acts upstream of or within, IEA

Further genes annotated to more specific terms (3):
EST1, EST3, TERT
